Organism: Mus musculus
Source: TFLink, small-scale evidence

Targets (4):
- Ifnb1 (interferon beta 1, fibroblast): inferred by curator [TRRUST]; PMID 29087512, 20660350
- Irf7 (interferon regulatory factor 7): inferred by curator [TRRUST]; PMID 29087512, 12768031
- Mast1 (microtubule associated serine/threonine kinase 1): inferred by curator [TRRUST]; PMID 29087512, 11318877
- Ptf1a (pancreas specific transcription factor, 1a): inferred by curator [TRRUST]; PMID 29087512, 11318877

Transcription factor: Irf9 (interferon regulatory factor 9)
